Gene set: hematopoietic cell line
Species: Homo sapiens
Database: Harmonizome dataset TISSUES Text-mining Tissue Protein Expression Evidence Scores
Set type: tissue
Association: protein-tissue associations from automated text-mining of biomedical literature
Measurement: association by text-mining

Genes (1646):
IL2 CD4 TNF CASP3 ANXA5 JUN CASP8 CSF2 BAX IL1B PTGS2 PARP1 HBG2 TLR4 NFKBIA BCL2L1 AKT1 CD34 ITGAM NOS2 LCK IL3 CASP9 TP53 TFRC
IL6 ABCB1 SRC FASLG ABL1 ICAM1 DHFR TOP1 TLR2 MBP JAK2 IFNA1 HDAC11 TNFSF10 MAPK8 TYMS MYC BCL2 STAT1 DCK CARD17P NFE2 EPOR TF CCR5
EVPL FOS ERVW-1 HDAC9 IL2RA IL4 STAT3 CD33 MMP9 FN1 NFATC1 ABCA1 DECR1 XIAP MPO CCL2 NFAT5 CRKL MYD88 SYK TRAC SCARB1 CDKN1A FADD BCR
VCAM1 FPGS RARA PTPN11 CAT REL FLT3 CSF1R LYN HMOX1 TGFB1 CDK2 ITGA4 IL1A CXCL8 PRF1 HLA-A MX2 BIRC5 HLA-B ACP3 CTSK CCL3 FYN SELE
CBL HSPA4 ALOX5 ITGA2B MYB PLCG1 THPO CDA MPL SCARB2 MAPK14 CD86 ACOT1 CD36 CD38 SOD2 KNTC1 TRAF6 NCAM1 PTPN12 IL10 PTPRD ITGAL ALB CD7
CREB1 HRAS SPTB CCND1 CD80 CDK4 H3-7 H3-3B H3-3A CD69 MAPK3 AIFM1 CD59 VAV1 RELA EPO CD19 CD247 SELPLG HMGB1 PTPN3 FCGR1A CSF1 GRB2 JAK1
FUT4 KLF1 IL5 TNFRSF1A JAK3 CD40 EGR1 VDR TAT IRF1 HCK CDK1 ITGB3 HSP90AA1 LAMP1 WT1 CEBPE PTPA LCP2 DIABLO F3 CCNB1 CXCR4 MTOR ODC1
TMEM132D CD3G BCL2L11 TXN PPARG APOE ADA GATA2 DNTT CXCL12 TNFSF11 IRAK1 CCND3 B3GAT1 JUND CD44 LY96 SPN FCER2 GZMB ATL2 ABCC3 SELP ITGA5 TAL1
CD5 TLR9 ZHX2 RAC1 ABCG1 APOBEC3G FTL HBE1 RAC3 FTH1 CASP2 CDKN2A HSPD1 PLA2G1B PML CDK6 CD58 RUNX1 H2AX SPI1 NPM1 DNAH8 ATM ETS1 GSTA4
SELL TLR3 CCR2 CCND2 CALM3 HLA-C CALM2 GSTA1 CALM1 BIRC3 GSTA2 HBZ GSTA3 RARS1 THY1 TOP3A ACTG1 LTA C5AR1 CD40LG CASP6 FES ELANE IMPDH1 FPR1
CSF2RA F2 TERT RBL2 KLRK1 TMEM11 H4C13 H4C16 NFKBIB CXCL10 LTF APAF1 H4C3 H4C2 H4C1 H4C6 H4C5 H4C4 H4C12 H4C11 H4C9 H4C8 H4C15 H4C14 HLA-DRB1
NPRL3 PRKDC DACH1 CDKN1B ACTB FER RAC2 FPR2 CCL13 MDM2 TLR6 NR3C1 INS IGHV3-30 ICAM3 RB1 NPTN LYZ IFNG MOB2 GPX1 NOMO1 SLC11A1 IFNB1 ABCG2
PPIA HDAC1 GPX4 TOP2B CD81 CCR1 SP1 FECH TREX2 MMP2 DCSTAMP LAT ITGA2 FCGR2A NELFCD GPX5 MRC1 UGCG GATA1 ABCC1 DNMT1 LPA BIRC2 NUCLEOLIN CHEK1
CNTN2 PNP CD83 KITLG CD9 CSF3R NLRP3 PTEN CTSB PF4 TYK2 CD276 TLR1 GLB1 P2RX7 KRAS BANF1 FUT7 BTK IL15 ETS2 CASP10 DNMT3B STAT5A CDC42
IL18 IKBKB FGR TLR7 HPRT1 SATB1 SLC29A1 B2M CD79A SMPD2 PDCD5 CDC25C HBB ASRGL1 GYPE CD14 TSPO ATR RPS6KB1 YY1 SOCS3 RUNX1T1 RNASEH2A GADD45A INPP5D
CCL4 FCER1A CASP7 HSF1 LGALS4 HLA-E GAPDH PRDX5 LMO2 PLG SEBOX HMBS CCR3 APOA1 TNFSF9 STMN1 ITGB2 PTGS1 AHCY PLD2 NOTCH1 CD55 CSN1S1 MOB1A LPO
SAG ZSCAN1 STAT6 GAB2 CD63 CD2 TNFRSF11B LGALS1 RHAG MZF1 TIMP1 CD47 PI3 CALCR IL9 DGUOK SRSF1 ALPG IRF3 ALPL OLR1 ALPP DAXX FOLR2 ETV6
ANXA1 H2AC18 H2AC19 H2AC20 RAP1A LDB3 MEIS1 RELB TNFRSF1B CTRL CIITA CNTN5 MEFV IMPDH2 SPG7 GNLY LGALS3 TOM1 MIR146A STK38 NFE2L2 CDC25A PCNA GART TNFRSF10B
TK1 MAP2K1 LGALS7 PRTN3 MAPKAPK2 HAMP ALAS2 PLAU ZBTB16 TNFSF13B CD53 KAT5 MGAM CCL15 KLRD1 EIF4EBP1 MAF AKR1B1 VEGFA ASNS MNX1 CD3D ADK EIF2S1 SRGN
EDRF1 DDIT3 GUSB CCL5 KLRC1 GZMA MOG JUNB STAT2 RBL1 MAPK1 ITK PIM2 P2RY2 ADAM17 LPL TRIM5 PDGFB MAP2K3 H2BC7 H2BC4 NT5E DTYMK ATIC CD209
HTRA2 GSTP1 ADCY2 PTPN6 CD1B PPARA NRAS CTSG HIF1A SPTA1 CCL22 CTSS SARS1 HOXD9 PON2 CXCR1 PCLAF GATA3 PRAME ANPEP HOXA9 LDLR PXN SERPINH1 CALR
DCTD FBXO17 H2BC26 H2BC18 CHL1 IGF1 H2BC9 H2BC5 ATG5 IDO1 GYPA GNA15 IL1RN BECN1 WAS H2BC1 ARF1 PTPRC BSG GNA11 ARF3 MYBL2 EIF2AK3 MT4 CD48
IRAK4 ESR1 CRK CXCR2 PPP1CA PPP1CC HSPA8 CDKN2B CR1 FEN1 PITPNA PTGDS C19orf48P GLIS2 CFLAR RAP2B CD68 S100A9 ULBP2 GFI1B MTAP HLA-DRB5 ARHGDIA MBTPS1 CEACAM8
TRIM24 PPP2CA IL7 PLA2G2A RIPK1 CACNA2D4 CEBPB TRAF3 CNR1 SPHK1 KEAP1 GC STAT5B HDAC2 CREBBP PDCL PLEK IFNA2 F2R SAR1A HDAC6 MNDA AIM2 MICA SRI
CTSA STYK1 HLA-G PTS GSR CCR7 NME3 RHD EPX CAST NME4 RHCE CCL4L1 CSNK2A1 SMPD1 EGFR HSP90AB1 CR2 FERRY3 POU2F1 PLCG2 SKP2 CDKN2D IL4R CD22
PPP2CB PLA2G10 MECOM CENPV GSN IL13 PSMB5 AMD1 KMT2A TENT4A ENDOG CXCL9 THBD IL11 ICAM2 TLR5 CANX CCL4L2 PADI4 CTSD FGFR1OP2 TESC CAMKV DLL1 MSN
ITGB1 CD8B FCER1G RAPGEF1 DHX32 RAB1B DDX41 ZNF16 FOLR1 FKBP1A TCF3 TMPO OAT KLF10 LOX CTLA4 HBD MAPK9 PRIM1 CSK IL12B LYL1 OR10A4 NR1H3 MIF
FAU CTCF KLHL25 DHODH CADM1 BCL11B ANXA2 IFI16 ORAI1 CCNT1 PPP1CB MCRIP2 APOB MMP11 RNASE2 IRF2 MT1B SIRT1 ULBP1 PPP3CA TEP1 PPP6C FOXP3 PRM3 CAMK2B
ENGASE PPP3CB MVP PLA2G4A PPP5C PPP3CC IFNGR1 CD28 BCKDHA SIRPA HBA1 RPSA KIR2DL1 TUBA1A BAD TGM2 FLT1 PIGA HSPA9 HBA2 CYTH1 RPA2 GFI1 GP1BA RNASE3
XRCC6 E2F4 HNRNPDL RBP3 STIM1 PPEF1 RCC1 RNASE1 DGKA MCOLN1 GNG8 TNFSF8 CEBPD MAFK AURKB S100A8 IRAK3 IL4I1 IL5RA CD46 ZNF266 NOD2 IL32 MAP2K4 PTK2B
MERTK P4HB SH2B3 TBXAS1 PSMC6 CD6 TRAF1 HNRNPL CXCR3 GTF2B DPP4 WEE1 FPR3 ELAVL1 HLA-DRB4 WDR11 MAP3K20 CD177 MMP1 PTAFR POLDIP3 RNASEL GP9 HECA MLLT3
FOSL1 CD226 HSF2 ART4 HOXB6 USF1 CHMP5 PAX5 CKAP2 BCL3 SLC39A2 NEU3 NUDT3 IL6R POLI HNRNPA1 CCL3L1 EEF1A1 CPOX RASA1 RAB8A SERPINB2 DNA2 PTGER4 NME2
KHDRBS1 VWF MYEOV CILK1 EIF4E SERPINA2 IFNAR2 CCL7 BST2 DNMT3A PITPNB IRAK2 CDK9 CAV1 RAG2 ABL2 EZR CCL20 CDR2 SOCS1 HEMGN RBPJ NOS3 CA2 TNS1
GADD45B EIF1AD CD1D IMMT CISH HNRNPC CCR4 HOXB7 PPBP MAP4K5 VIL1 EIF3A TIRAP TYROBP BNIP3 NFKB1 CXCL2 ARAF NLRP4 FGFR1 PPP4C PPAT NBPF10 ARHGDIB HDC
AGER HDAC8 SLC40A1 EZH2 PLP1 CASP4 NCR1 MX1 PBK H2AC8 H2AC4 C3AR1 RACK1 NFATC2 CTSL KIR2DL2 POU2F2 LGALS9 PTPN13 OCSTAMP CCL8 PTPN1 IL2RG ENO1 NLRC5
MAP3K7 NUMA1 KLF4 LITAF MLLT1 IGF1R PLSCR1 HBQ1 UHRF1 LTC4S IFIT2 CTPS2 LIG4 SERPINB6 TFDP3 NQO1 FUT3 ILF3 NOD1 CD151 PTGES OSCAR KIT SLC2A1 TXNIP
PDC HADHA IKZF1 NCF2 TRADD COPG1 IRF9 RETREG1 BCAR1 TREM1 TYR EEA1 TYRO3 MIR17 PSIP1 MAPT NSG2 TGFB2 SERPINA4 LIG1 CLEC4M SAMHD1 PDCD4 ISG15 TCN2
GABARAP PHB1 DYNLRB1 KLRB1 P2RY11 PPAN-P2RY11 FAF1 LMNB1 HDAC3 MTDH GGH TNFRSF11A PDE4A CBFA2T3 ZFPM1 CD37 STX18 IL18BP CAMP LOXL1 IRF6 ITGA6 DLX4 SPP1 ZNF43
LBR BLZF1 LY6E MT2A TSC22D3 STN1 MGAT4C NAMPT SGMS1 PRKAR2B ADORA3 IFIT1 ACKR1 ESAM GSK3B LAMP2 XBP1 CRP AIRE FIP1L1 SPIB PAK2 SOAT1 NGF FYB1
IL9R MRAP CCNA1 MIR210 ABCC4 INSR PYCARD P2RY6 APOBEC3H TG LSP1 TCIRG1 CD1C RAB21 AGO2 FGF2 BID CSF3 TERF1 MOGS AK6 ATG7 BAG1 LEP TBX21
TYMP ITPR1 RP9 MGAT5 TFCP2 MIR222 PON1 LBP ID1 FKBP4 VIP ERBB2 GASK1B PCBP2 CD300LF IER2 CD8A DFFB CX3CR1 ABCB4 CYP24A1 CASP5 H2AC14 H2AC7 PRKN
SOS1 NFYA H2AC12 H2AJ ATF6 TSG101 DOT1L TLR8 ANXA8 LTB4R MACROH2A2 RBM15 KDR CTPS1 H2AC17 OSGEP H2AB1 H2AZ2 SUZ12 H2AB2 AFF1 ANK1 H2AC11 PRDX6 POLD1
AURKA DNM2 BCAM ACP5 KDM1A MITF CRLF3 CD82 E2F3 KLF3 CCR6 MOB4 TLK1 SIRT2 FCGR2B CXCL1 CCL17 CYBB MACROD1 RGS1 NDUFA5 SRRM1 HMGB2 XPO1 SIGLEC14
C1QBP RPS19 IRF8 HSP90B1 ATRAID MALL CD24 HNRNPD MARCKSL1 MAP2 RET SOCS2 GP6 BCL2L12 MAP4 ANTXR1 AXL NOB1 LRPAP1 TIMP2 S100B RASGRP1 DYRK1A BCL11A FUT1
PIAS1 RHO MRPS7 TAC1 DAPK1 ISG20 CD1A MIR21 HNRNPK MACROH2A1 HADHB HRH2 MMP10 F8 NGFR PSMA7 RIGI C1R ATF2 PDGFRB SERPINE1 BPI LAT2 PLIN2 PPP1R14A
MAP4K1 HPX VEGFC RPS5 MMP3 CYP27B1 MIR22 MMUT CD72 GPR15 ERMAP DNASE1 E2F1 CCDC12 STING1 SLPI MT1G LONP1 C1GALT1C1 AHSP CAPN2 CYP1B1 KIR3DL1 SEC62 GOT2
POR TICAM2 TSHR NT5DC3 ABCB10 SLC11A2 CEACAM1 APEH FUT5 ATF3 OGG1 MXI1 USP18 SKAP1 CCT4 SLC4A1 INPPL1 CYP26A1 NLE1 JAG1 SP110 IL17A MSR1 PDE6D CES1
GCH1 LMNB2 MAP3K5 PLK4 UPF1 PRKD3 TGM1 SP100 GMPR2 IRF4 CHERP GSS PRSS3 TSKU MAFB SLC6A7 FKBP5 MARK2 HSPA1A ACE PHB2 ATF4 KCNH2 APOBEC3D KLK15
BST1 ABCB6 ADAM28 PMP2 PMAIP1 PLAT SMARCAD1 ARFIP1 DUOX1 AZU1 BUB1B ALK MIR130B HOXB4 HLA-DPA1 ACHE MSH2 RBMS1 NAA50 SDC1 PCBP1 HOXB8 RAG1 CAMK2G AHR
GCLM CCR8 ID4 CMTM8 GRAP2 PTHLH RXRA NOC4L GLO1 RPS6KA5 TRAF4 HRG TNFAIP3 BCL6 ACO1 SDC2 TLX1 ARHGAP1 PPIG PARG SLC19A1 AKAP8 PRMT1 TMSB4X SNORD84
FAM30A HMGCR MICB SUV39H1 CTSC MME E2F6 CCN3 MSRA ARHGEF1 CCR9 SLA CCL25 MOB1B NMT1 MFGE8 DHPS SLC29A2 BGLAP BACH2 YBX1 MTX3 CCL1 MGAT3 PRDX1
UCK2 CCNE1 HLCS SRSF2 VCL PTH LRG1 NSUN5P2 HLA-DQB3 SIGLEC9 CX3CL1 LAIR1 TPMT COPS5 MADCAM1 CCNE2 PLA2G7 PTPRCAP STK4 FASTK KDM6B HPR AKR1C3 HSPA5 GPLD1
EIF2AK1 NUP88 CXCL6 RIPK2 BCL2L10 TPT1 IGLV7-43 CRYZ NUP98 MAPK11 GPAT3 TEC UBA7 NCCRP1 GBP1 KLRC2 KNG1 POMC IRF7 DUOX2 MYCBP PSMB10 PTPRO RGMA MUC1
CDC37 APOH DDX19B TADA3 DTWD2 SPR WT1-AS TRAF2 CXCL16 EEF2 SERPINB1 IFNA21 TNFRSF18 TP53INP1 BIRC7 PRL PLD1 DAB2 PDE4B IFNA17 VIPR1 PPARD HNRNPU CCL24 POLD2
PIM1 OSM FARSB TNFRSF14 HSPE1 KLF2 NCF1C LEF1 BAK1 WDR3 RPS6 CCNA2 APRT KSR1 ADAR GCNT1 RDX ZNF382 ARG1 BRD4 SLC28A2 HSH2D EIF4G1 FURIN ACO2
AMBP TCF12 CDK5 PGK1 MARK3 RPS3A TRPC1 PDGFRA MMP8 DOCK5 STK38L MIR221 NPS MIR223 GRAP KIR2DL3 ST6GAL1 PLIN3 MST1 EIF5A TNFRSF6B ART3 EEF1A1P6 TNFRSF10A ZNF347
PREB MB SFRP5 TMED5 TXNRD1 ZMYM2 GPR176 TMEM123 ITPR3 SMAD3 OGT CD244 ST8SIA2 ZC3H12D WNT5A S100A6 MAP3K8 MAGEA1 RPS6KA1 FGF1 FBLL1 ATP6V0D2 P2RY14 ARFIP2 EGR2
PAK1 PRP4K MT1F CD96 MTSS1 ETV4 MAML1 GET1 PLK1 FOSB NAT14 ANKHD1 SHMT1 NUDC FARS2 ITGB7 POLR2F TNFRSF21 NCF1 CSN2 PRKD2 PAOX MAGEA3 ACOD1 CIB1
CERK HNRNPA2B1 SMAD2 ULBP3 RGS2 DPT IL36G REV3L THBS1 CYP1A1 GLRX MT1A CD1E HRK NQO2 RAB1A CDH1 FLNB ALAS1 CLCA2 GUK1 G6PD ZCCHC7 RPS21 NT5C2
CXCR5 ZBP1 CUX1 MMD2 GCLC ZNF224 ADAM15 TFAP2A HP VIM STIL IRS1 NFIL3 HIGD1A DDR1 STX1A DNAJA1 MAPK7 GRK2 CLCN7 IL18RAP RPS27A PMEL DUSP1 MKNK1
CXCL11 ZNF257 TSPAN1 PDS5B LEPR RASA3 CCNC CEL MMD CNOT2 GZMK STX10 NFKB2 NLRP2 PIK3C3 DYNC1I2 PBXIP1 OSTM1 HIP1 F7 SFTPD CLEC7A TBK1 CDR1 IRF5
AKT2 SNRNP200 TNFSF18 LY6G6E TGFA PADI2 SERPINB10 FDPS NAIP PPIB LIPE LIG3 FAS DRG1 XAB2 VNN2 NOX1 PTBP1 IL23A EIF3M PKM RABEPK PAEP PDLIM7 PTK2
F9 ZFYVE9 EPHB4 CXXC5 PLCB2 ABCB7 BCL6B MKI67 IL24 PCSK7 IER3IP1 PROS1 HMGA2 IGKV3-20 CYB5A SLK CD99 HEXIM1 F10 CA1 CCDC6 CUL2 HSPA1B KCNG1 BRAP
CHORDC1 SIGLEC15 PTGIR SMARCA4 GINS2 RALBP1 MTURN MSI2 TFR2 GP2 RAP1B ITGA8 MKNK2 MARS1 HCFC1 SMAD4 STAT4 HINFP PRDX2 PCSK9 RFC5 MRPL12 NUP214 ECI1 DOK2
PTPN7 FGFR2 CLCA4 CFH TMBIM6 JDP2 IL1R1 SERPINB9 DDX51 GBA1 REN NMS LATS1 ACTA1 GIPC2 POU2AF1 ADSL HLA-DPB1 HNF4A GNAQ SETD2 RAF1 GMPR PBX1 MMP12
VIRMA KEL FCGRT SRPRA ZNF77 NFE2L1 LIFR FKBP2 MAT2A CETP SERPINB8 MET EP300 LMAN1 CIAPIN1 KLF11 CCKBR ILF2 MMP13 MAP4K2 TANC1
